Transcription factor: FOXI1 (forkhead box I1)
Species: Homo sapiens
Database: TFLink, small-scale evidence

Targets (2):
- SLC26A4 (solute carrier family 26 member 4): inferred by curator [TRRUST]; PMID 29087512, 19648736
- CFTR (CF transmembrane conductance regulator): inferred by curator [TRRUST]; PMID 20972246, 29087512
